Organism: Mus musculus
Source: DoRothEA, low-confidence levels D and E
Confidence scale: A (highest, curated) to E (lowest, predicted from motifs or co-expression)

Confidence E, positive mode of regulation (168):
2310057M21Rik, 4930579G24Rik, 5730455P16Rik, Abcb10, Agps, Alkbh8, Anapc7, Arpin, Arv1, Aste1, Atg4c, Bcs1l, Casp8ap2, Ccdc112, Cdc23, Cep41, Cep78, Commd2, Crot, Cyp2r1, Dennd10, Dhx57, Dscc1, Elmod2, Ercc4,
Exo5, Extl2, Faim, Faiml, Fam217b, Fancl, Fastkd3, Ferry3, Fignl1, Fpgt, Gemin2, Gemin6, Gle1, Glt8d1, Gorab, Gpr180, Gtf2e1, Gtf2h5, Hacd3, Haus1, Heatr6, Henmt1, Hfe, Hltf, Hpf1,
Ift70a1, Ift70a2, Ift70b, Ints2, Kbtbd6, Kbtbd7, Kdelr3, Lrrcc1, Lyrm7, Lysmd2, Map4k2, Mblac2, Mff, Mkks, Mrpl1, Mrps14, Mtap, Mtnap1, Mtres1, Nsl1, Nup42, Obi1, Osgepl1, Parg, Pgbd1,
Pigb, Pms1, Poc5, Ppp1r8, Prmt6, Prxl2b, Ptcd2, Pus7l, Rad17, Rad51d, Rbm45, Rcor2, Rfx5, Rfxap, Ric8b, Rpap3, Rpp30, Rslcan18, Rwdd2b, Rwdd3, Rxylt1, Saal1, Saxo6, Scnm1, Sephs1,
Sgo2a, Sgo2b, Sir2l1, Skp2, Slc12a9, Slc35b3, Slc35b4, Slf2, Slfn1, Slfn2, Slfn3, Slfn4, Slx4, Smarcad1, Smarce1, Spdl1, Spmip4, Tceal8, Tceanc2, Tfcp2, Them4, Timcc, Timm21, Tirap, Tmem126b,
Tmem128, Tmem14a, Tmem177, Tmem218, Tmem267, Tmx3, Tram1l1, Trappc13, Trim65, Tsen15, Tsen2, Ttc13, Ubl4a, Utp23, Vangl1, Vps33a, Vps45, Wdcp, Yae1d1, Yeats2, Zbtb14, Zc3hc1, Zcchc9, Zfp14, Zfp174,
Zfp457, Zfp595, Zfp623, Zfp641, Zfp652, Zfp738, Zfp786, Zfp82, Zfp90, Zfp94, Zfp941, Zfp953, Zkscan3, Zkscan4, Zkscan6, Zmym1, Zscan12, Zscan26

Transcription factor: Zfp69 (zinc finger protein 69)
